Organism: Homo sapiens
Source: miEAA, miRPathDB Reactome mature

microRNAs (9):
- hsa-miR-100-5p
- hsa-miR-324-5p
- hsa-miR-488-3p
- hsa-miR-653-5p
- hsa-miR-651-3p
- hsa-miR-92a-3p
- hsa-miR-331-3p
- hsa-miR-615-3p
- hsa-miR-6730-5p

microRNA set: Cdc20:Phospho-APC/C mediated degradation of Cyclin A
